Prkar2a
Mus musculus, miEAA, miRTarBase mature

microRNAs (5):
mmu-miR-9-5p mmu-miR-15a-5p mmu-miR-425-5p mmu-miR-136-5p mmu-miR-3065-5p
